# response to bile acid (GO:1903412)

Organism: Mus musculus
Source: miEAA, GO Annotations indirect mature

microRNAs (17):
mmu-miR-675-3p, mmu-miR-1198-5p, mmu-miR-466k, mmu-miR-466a-5p, mmu-miR-298-5p, mmu-miR-129-5p, mmu-miR-466e-5p, mmu-miR-466i-5p, mmu-miR-297b-5p, mmu-miR-466d-5p, mmu-miR-377-3p, mmu-miR-511-3p, mmu-miR-297c-5p, mmu-miR-466p-5p, mmu-miR-297a-5p, mmu-miR-466l-5p, mmu-miR-1187
